ISOLATED HYPERFERRITINEMIA
Rattus norvegicus, Rat Genome Database disease ontology annotations

This disease is an autosomal recessive condition characterized by increased serum ferritin levels in the absence of iron overload or other clinical symptoms.

Identifier: DOID:9008122
Synonyms: HRFT
Parent terms: is a Hyperferritinemia
Evidence codes: ISO sequence orthology

Genes annotated directly (1):
- Stab1 (stabilin 1): ISO from OMIM; ISO from ClinVar PMID:25741868
